regulation of NK T cell proliferation
Homo sapiens, Harmonizome dataset GO Biological Process Annotations 2025

Any process that modulates the frequency, rate or extent of natural killer T cell proliferation. (Gene Ontology, GO_0051140)

Link: http://amigo.geneontology.org/amigo/term/GO:0051140
Set type: biological process
Association: gene-biological process associations from curated gene annotations
Measurement: association by literature curation

Genes (7):
- IL12B (interleukin 12B)
- IL18 (interleukin 18)
- IL23A (interleukin 23 subunit alpha)
- JAK2 (Janus kinase 2)
- RASAL3 (RAS protein activator like 3)
- TYK2 (tyrosine kinase 2)
- ZBTB7B (zinc finger and BTB domain containing 7B)
